Disease: Unipolar Depression
Species: Homo sapiens
Database: DisGeNET, curated associations
UMLS: C0041696
Class: Mental or Behavioral Dysfunction

Associated genes (259):
- DISC1: score 0.80; CTD, PSYGENET; 6 papers
- TPH2: score 0.80; CTD, PSYGENET; 6 papers
- BDNF: score 0.60; CTD, PSYGENET; 7 papers
- CRH: score 0.60; CTD, PSYGENET; 7 papers
- NR3C1: score 0.60; CTD, PSYGENET; 6 papers
- IL6: score 0.60; CTD, PSYGENET; 6 papers
- MTHFR: score 0.60; CTD, PSYGENET; 6 papers
- SLC6A4: score 0.60; CTD, PSYGENET; 9 papers
- NPY: score 0.56; CTD, PSYGENET; 7 papers
- S100A10: score 0.55; CTD, PSYGENET; 3 papers
- PTGS2: score 0.52; CTD, PSYGENET; 3 papers
- FGFR1 (fibroblast growth factor receptor 1): score 0.51; CTD, PSYGENET; 4 papers
- MORC1: score 0.51; PSYGENET; 1 papers
- RELN: score 0.50; CTD, PSYGENET; 3 papers
- CACNA1C: score 0.40; PSYGENET; 5 papers
- COMT: score 0.40; PSYGENET; 5 papers
- CREB1: score 0.40; PSYGENET; 5 papers
- CRP: score 0.40; PSYGENET; 2 papers
- ACE (angiotensin I converting enzyme): score 0.40; PSYGENET; 2 papers
- FKBP5: score 0.40; PSYGENET; 5 papers
- HTR1A (5-hydroxytryptamine receptor 1A): score 0.40; PSYGENET; 5 papers
- HTR2A: score 0.40; PSYGENET; 5 papers
- MAOA: score 0.40; PSYGENET; 5 papers
- ABCB1: score 0.40; PSYGENET; 5 papers
- SLC6A2: score 0.40; PSYGENET; 5 papers
- TNF: score 0.40; PSYGENET; 5 papers
- TPH1: score 0.40; PSYGENET; 5 papers
- CYP2D6: score 0.38; PSYGENET; 5 papers
- IL1B: score 0.38; PSYGENET; 5 papers
- PCLO (piccolo presynaptic cytomatrix protein): score 0.38; PSYGENET; 5 papers
- DRD3: score 0.37; PSYGENET; 5 papers
- GNB3: score 0.37; PSYGENET; 5 papers
- HTR2C: score 0.37; PSYGENET; 5 papers
- CRHR1: score 0.36; PSYGENET; 5 papers
- DRD2: score 0.36; PSYGENET; 5 papers
- GSK3B: score 0.36; CTD; 2 papers
- NR3C2 (nuclear receptor subfamily 3 group C member 2): score 0.36; PSYGENET; 4 papers
- CYP2C19: score 0.35; PSYGENET; 5 papers
- CLOCK: score 0.35; PSYGENET; 5 papers
- SLC6A15: score 0.35; PSYGENET; 3 papers
- CNR1: score 0.34; PSYGENET; 4 papers
- FKBP4: score 0.34; PSYGENET; 3 papers
- GDNF: score 0.34; PSYGENET; 4 papers
- GRM5: score 0.34; PSYGENET; 3 papers
- GRM7: score 0.34; PSYGENET; 5 papers
- HP: score 0.34; PSYGENET; 4 papers
- MAOB: score 0.34; PSYGENET; 2 papers
- NTRK2: score 0.34; PSYGENET; 5 papers
- POMC: score 0.34; CTD; 1 papers
- S100B: score 0.34; PSYGENET; 4 papers
- DTNBP1: score 0.34; PSYGENET; 5 papers
- DAOA: score 0.34; PSYGENET; 5 papers
- CYP2C9: score 0.33; PSYGENET; 4 papers
- DBH: score 0.33; PSYGENET; 3 papers
- GAD1: score 0.33; PSYGENET; 5 papers
- HTR1B: score 0.33; PSYGENET; 5 papers
- IFNG: score 0.33; PSYGENET; 1 papers
- KCNK2: score 0.33; CTD; 1 papers
- OXTR: score 0.33; PSYGENET; 2 papers
- REN: score 0.33; PSYGENET; 3 papers
- SST: score 0.33; PSYGENET; 2 papers
- TDO2: score 0.33; PSYGENET; 5 papers
- PDLIM5: score 0.33; PSYGENET; 4 papers
- ADCY7: score 0.32; PSYGENET; 2 papers
- APAF1: score 0.32; PSYGENET; 2 papers
- CUX1 (cut like homeobox 1): score 0.32; PSYGENET; 3 papers
- DLG3: score 0.32; PSYGENET; 3 papers
- DLG4: score 0.32; PSYGENET; 4 papers
- DRD4: score 0.32; PSYGENET; 5 papers
- EGF: score 0.32; PSYGENET; 1 papers
- ESR2: score 0.32; PSYGENET; 1 papers
- FGF2: score 0.32; CTD; 1 papers
- GRIA2: score 0.32; PSYGENET; 2 papers
- GRIK4: score 0.32; PSYGENET; 1 papers
- HTR3A: score 0.32; PSYGENET; 2 papers
- PTPRR: score 0.32; PSYGENET; 1 papers
- SAT1: score 0.32; PSYGENET; 1 papers
- SNAP25: score 0.32; CTD; 1 papers
- TRH: score 0.32; PSYGENET; 3 papers
- HTR3B: score 0.32; PSYGENET; 2 papers
- HOMER1: score 0.32; PSYGENET; 1 papers
- IKBKE: score 0.32; PSYGENET; 1 papers
- MYT1L (myelin transcription factor 1 like): score 0.32; PSYGENET; 1 papers
- EHD3: score 0.32; PSYGENET; 2 papers
- GDE1: score 0.32; PSYGENET; 1 papers
- LHPP (phospholysine phosphohistidine inorganic pyrophosphate phosphatase): score 0.32; PSYGENET; 2 papers
- DCANP1: score 0.32; PSYGENET; 3 papers
- DGKH: score 0.32; PSYGENET; 1 papers
- MIR1202: score 0.32; PSYGENET; 1 papers
- ACP1: score 0.31; PSYGENET; 1 papers
- ADCY5 (adenylate cyclase 5): score 0.31; PSYGENET; 1 papers
- APRT: score 0.31; PSYGENET; 1 papers
- ARRB1: score 0.31; PSYGENET; 1 papers
- ARSA: score 0.31; PSYGENET; 1 papers
- ATP7B: score 0.31; PSYGENET; 1 papers
- AVP: score 0.31; PSYGENET; 1 papers
- CCND1: score 0.31; PSYGENET; 1 papers
- BCL9: score 0.31; PSYGENET; 1 papers
- BCR: score 0.31; PSYGENET; 1 papers
- BDKRB2: score 0.31; PSYGENET; 1 papers
- BMP7: score 0.31; PSYGENET; 1 papers
- CAT (catalase): score 0.31; PSYGENET; 1 papers
- CDH7: score 0.31; PSYGENET; 1 papers
- CRHBP (corticotropin releasing hormone binding protein): score 0.31; PSYGENET; 1 papers
- CSF2RB: score 0.31; PSYGENET; 1 papers
- CTLA4: score 0.31; PSYGENET; 2 papers
- CTNND2 (catenin delta 2): score 0.31; PSYGENET; 1 papers
- DRD5: score 0.31; CTD; 1 papers
- EGFR: score 0.31; PSYGENET; 1 papers
- EMP1: score 0.31; PSYGENET; 1 papers
- ERBB3: score 0.31; PSYGENET; 1 papers
- FMR1: score 0.31; PSYGENET; 2 papers
- GFAP (glial fibrillary acidic protein): score 0.31; PSYGENET; 2 papers
- GJA1: score 0.31; PSYGENET; 1 papers
- GRM1: score 0.31; PSYGENET; 1 papers
- HSPA1A: score 0.31; PSYGENET; 3 papers
- HSPA1B: score 0.31; PSYGENET; 3 papers
- IFNA1: score 0.31; PSYGENET; 1 papers
- IL2RA: score 0.31; PSYGENET; 1 papers
- ITIH1: score 0.31; PSYGENET; 1 papers
- KPNA3: score 0.31; PSYGENET; 1 papers
- LRP1: score 0.31; PSYGENET; 1 papers
- LSAMP: score 0.31; PSYGENET; 1 papers
- M6PR: score 0.31; PSYGENET; 1 papers
- MDM4: score 0.31; PSYGENET; 1 papers
- MIF: score 0.31; CTD; 1 papers
- NDUFV2: score 0.31; PSYGENET; 1 papers
- NEFL: score 0.31; PSYGENET; 2 papers
- NOS1: score 0.31; CTD; 1 papers
- NTF3: score 0.31; PSYGENET; 1 papers
- NTRK3: score 0.31; PSYGENET; 2 papers
- NR4A2: score 0.31; PSYGENET; 1 papers
- OAS2: score 0.31; PSYGENET; 1 papers
- SERPINE1: score 0.31; PSYGENET; 1 papers
- PAWR: score 0.31; PSYGENET; 2 papers
- PCNT: score 0.31; PSYGENET; 2 papers
- PDYN: score 0.31; PSYGENET; 4 papers
- PON1 (paraoxonase 1): score 0.31; CTD; 1 papers
- MAP2K1: score 0.31; PSYGENET; 1 papers
- PTX3: score 0.31; PSYGENET; 1 papers
- CCL2: score 0.31; PSYGENET; 1 papers
- SGK1 (serum/glucocorticoid regulated kinase 1): score 0.31; PSYGENET; 1 papers
- SLC1A6: score 0.31; PSYGENET; 1 papers
- SLIT3: score 0.31; PSYGENET; 1 papers
- TEF: score 0.31; PSYGENET; 1 papers
- TFCP2: score 0.31; PSYGENET; 1 papers
- TH: score 0.31; PSYGENET; 4 papers
- LRP8: score 0.31; PSYGENET; 1 papers
- REEP5: score 0.31; PSYGENET; 1 papers
- KMO: score 0.31; PSYGENET; 2 papers
- PEA15 (proliferation and apoptosis adaptor protein 15): score 0.31; PSYGENET; 1 papers
- KALRN: score 0.31; PSYGENET; 1 papers
- ARTN: score 0.31; PSYGENET; 4 papers
- QKI: score 0.31; PSYGENET; 1 papers
- GABBR2: score 0.31; PSYGENET; 1 papers
- MED12: score 0.31; PSYGENET; 1 papers
- HDAC5: score 0.31; PSYGENET; 1 papers
- RNF41: score 0.31; PSYGENET; 1 papers
- AKAP8 (A-kinase anchoring protein 8): score 0.31; PSYGENET; 1 papers
- TOMM40: score 0.31; PSYGENET; 1 papers
- DEAF1: score 0.31; PSYGENET; 5 papers
- PLCB1: score 0.31; PSYGENET; 1 papers
- CNTNAP2: score 0.31; PSYGENET; 1 papers
- DISC2: score 0.31; PSYGENET; 1 papers
- NTM: score 0.31; PSYGENET; 1 papers
- GMIP: score 0.31; PSYGENET; 1 papers
- DDIT4: score 0.31; PSYGENET; 1 papers
- CC2D1A: score 0.31; PSYGENET; 2 papers
- MCTP2: score 0.31; PSYGENET; 1 papers
- PROK2: score 0.31; PSYGENET; 2 papers
- NPAS3: score 0.31; PSYGENET; 1 papers
- PINK1: score 0.31; PSYGENET; 1 papers
- FOXP2 (forkhead box P2): score 0.31; PSYGENET; 1 papers
- ACSM1: score 0.31; PSYGENET; 1 papers
- FREM3: score 0.31; PSYGENET; 1 papers
- CMYA5: score 0.31; PSYGENET; 1 papers
- TSNAX-DISC1: score 0.31; PSYGENET; 2 papers
- ADORA2A (adenosine A2a receptor): score 0.30; CTD; 1 papers
- ADRA1A: score 0.30; PSYGENET; 1 papers
- ALB (albumin): score 0.30; CTD; 1 papers
- ANPEP: score 0.30; PSYGENET; 1 papers
- CAMK2A: score 0.30; PSYGENET; 1 papers
- CCKAR: score 0.30; PSYGENET; 1 papers
- CD34 (CD34 molecule): score 0.30; PSYGENET; 1 papers
- CDKN2A: score 0.30; PSYGENET; 2 papers
- CNP: score 0.30; PSYGENET; 1 papers
- CNR2: score 0.30; CTD; 1 papers
- CSF3: score 0.30; CTD; 1 papers
- DDC: score 0.30; PSYGENET; 1 papers
- DLG2: score 0.30; PSYGENET; 1 papers
- EIF4B: score 0.30; PSYGENET; 1 papers
- ENPEP: score 0.30; PSYGENET; 1 papers
- ACSL4: score 0.30; CTD; 1 papers
- MTOR: score 0.30; PSYGENET; 2 papers
- FTH1: score 0.30; CTD; 1 papers
- FTL: score 0.30; CTD; 1 papers
- GLO1: score 0.30; CTD; 1 papers
- GNB1: score 0.30; CTD; 1 papers
- GSK3A (glycogen synthase kinase 3 alpha): score 0.30; CTD; 1 papers
- HIF1A: score 0.30; PSYGENET; 1 papers
- HLF: score 0.30; PSYGENET; 1 papers
- HSPA1L: score 0.30; PSYGENET; 1 papers
- HSP90AA1 (heat shock protein 90 alpha family class A member 1): score 0.30; PSYGENET; 1 papers
- HTR7: score 0.30; CTD; 1 papers
- IFNA2: score 0.30; CTD; 4 papers
- IL11: score 0.30; PSYGENET; 1 papers
- CXCL10 (C-X-C motif chemokine ligand 10): score 0.30; PSYGENET; 1 papers
- INS: score 0.30; PSYGENET; 2 papers
- IRF7: score 0.30; PSYGENET; 1 papers
- KDR: score 0.30; PSYGENET; 1 papers
- LDHA: score 0.30; PSYGENET; 1 papers
- MAP2: score 0.30; PSYGENET; 1 papers
- MMP8: score 0.30; PSYGENET; 1 papers
- NCAM1: score 0.30; PSYGENET; 1 papers
- NDUFV1: score 0.30; PSYGENET; 1 papers
- NELL1: score 0.30; PSYGENET; 1 papers
- NPY1R: score 0.30; CTD; 1 papers
- OXT: score 0.30; PSYGENET; 3 papers
- PFKFB3: score 0.30; PSYGENET; 1 papers
- PLG: score 0.30; PSYGENET; 1 papers
- PRKCB: score 0.30; PSYGENET; 1 papers
- PSMB4: score 0.30; PSYGENET; 1 papers
- CCL24: score 0.30; PSYGENET; 1 papers
- SELP: score 0.30; CTD; 1 papers
- SLC6A13: score 0.30; PSYGENET; 1 papers
- SOD1: score 0.30; CTD; 1 papers
- SOX9 (SRY-box transcription factor 9): score 0.30; PSYGENET; 1 papers
- SSTR5: score 0.30; PSYGENET; 1 papers
- VAMP2: score 0.30; PSYGENET; 1 papers
- TERT: score 0.30; PSYGENET; 1 papers
- TG: score 0.30; CTD; 1 papers
- TYK2 (tyrosine kinase 2): score 0.30; PSYGENET; 1 papers
- ZBTB16: score 0.30; PSYGENET; 1 papers
- GALR2: score 0.30; PSYGENET; 1 papers
- PROM1: score 0.30; PSYGENET; 1 papers
- SEC24C: score 0.30; PSYGENET; 1 papers
- EDEM1: score 0.30; PSYGENET; 1 papers
- HDAC9: score 0.30; PSYGENET; 1 papers
- RAPGEF5: score 0.30; PSYGENET; 1 papers
- HPSE: score 0.30; PSYGENET; 1 papers
- IL24: score 0.30; PSYGENET; 1 papers
- CADM1: score 0.30; CTD; 1 papers
- ABI3BP: score 0.30; PSYGENET; 1 papers
- FOXD3: score 0.30; PSYGENET; 1 papers
- TBX21: score 0.30; PSYGENET; 1 papers
- IL20: score 0.30; PSYGENET; 1 papers
- PDE11A: score 0.30; PSYGENET; 1 papers
- TLR7: score 0.30; PSYGENET; 1 papers
- SRRT: score 0.30; PSYGENET; 1 papers
- GHRL: score 0.30; CTD; 1 papers
- GLT8D1: score 0.30; PSYGENET; 1 papers
- KYAT3: score 0.30; PSYGENET; 1 papers
- SLC17A6: score 0.30; PSYGENET; 1 papers
- SLC5A7: score 0.30; PSYGENET; 1 papers
- RAPH1: score 0.30; PSYGENET; 1 papers
- DIXDC1: score 0.30; CTD; 1 papers
- UCN3 (urocortin 3): score 0.30; PSYGENET; 1 papers
- PRIMA1: score 0.30; PSYGENET; 1 papers
- MIR30E (microRNA 30e): score 0.30; PSYGENET; 1 papers
